microRNA set: DICER1
Species: Homo sapiens
Database: miEAA, NPInter mature

microRNAs (120):
- hsa-miR-103a-2-5p
- hsa-miR-107
- hsa-miR-1184
- hsa-miR-1207-3p
- hsa-miR-122-3p
- hsa-miR-1226-3p
- hsa-miR-1252-5p
- hsa-miR-125a-3p
- hsa-miR-125b-1-3p
- hsa-miR-126-3p
- hsa-miR-1263
- hsa-miR-1267
- hsa-miR-1270
- hsa-miR-1272
- hsa-miR-1305
- hsa-miR-130a-3p
- hsa-miR-130b-3p
- hsa-miR-146a-3p
- hsa-miR-146b-3p
- hsa-miR-148a-3p
- hsa-miR-148b-3p
- hsa-miR-152-3p
- hsa-miR-15a-3p
- hsa-miR-15b-3p
- hsa-miR-16-1-3p
- hsa-miR-182-3p
- hsa-miR-1825
- hsa-miR-183-3p
- hsa-miR-187-3p
- hsa-miR-18a-3p
- hsa-miR-18b-3p
- hsa-miR-1909-3p
- hsa-miR-192-3p
- hsa-miR-195-3p
- hsa-miR-196a-3p
- hsa-miR-196b-3p
- hsa-miR-19a-3p
- hsa-miR-19b-1-5p
- hsa-miR-202-3p
- hsa-miR-203a-3p
- hsa-miR-205-3p
- hsa-miR-21-3p
- hsa-miR-215-5p
- hsa-miR-221-3p
- hsa-miR-298
- hsa-miR-29a-3p
- hsa-miR-29b-2-5p
- hsa-miR-29c-3p
- hsa-miR-301a-3p
- hsa-miR-301b-3p
- hsa-miR-302a-3p
- hsa-miR-302c-3p
- hsa-miR-302f
- hsa-miR-3065-3p
- hsa-miR-3074-3p
- hsa-miR-3122
- hsa-miR-3129-5p
- hsa-miR-3144-3p
- hsa-miR-3148
- hsa-miR-3151-5p
- hsa-miR-3159
- hsa-miR-3163
- hsa-miR-3173-3p
- hsa-miR-3183
- hsa-miR-32-3p
- hsa-miR-337-3p
- hsa-miR-33a-3p
- hsa-miR-33b-3p
- hsa-miR-34a-3p
- hsa-miR-369-3p
- hsa-miR-380-3p
- hsa-miR-382-3p
- hsa-miR-424-3p
- hsa-miR-425-3p
- hsa-miR-4275
- hsa-miR-4282
- hsa-miR-4291
- hsa-miR-4295
- hsa-miR-4307
- hsa-miR-4310
- hsa-miR-4311
- hsa-miR-4312
- hsa-miR-4319
- hsa-miR-4324
- hsa-miR-4458
- hsa-miR-4500
- hsa-miR-454-3p
- hsa-miR-4735-3p
- hsa-miR-488-3p
- hsa-miR-489-3p
- hsa-miR-497-3p
- hsa-miR-498-5p
- hsa-miR-513a-3p
- hsa-miR-515-3p
- hsa-miR-519e-3p
- hsa-miR-544a
- hsa-miR-548c-3p
- hsa-miR-548l
- hsa-miR-548m
- hsa-miR-548n
- hsa-miR-548u
- hsa-miR-548x-3p
- hsa-miR-551b-3p
- hsa-miR-582-3p
- hsa-miR-587
- hsa-miR-589-3p
- hsa-miR-590-3p
- hsa-miR-607
- hsa-miR-618
- hsa-miR-619-3p
- hsa-miR-620
- hsa-miR-640
- hsa-miR-655-3p
- hsa-miR-6838-5p
- hsa-miR-7-1-3p
- hsa-miR-7-2-3p
- hsa-miR-888-3p
- hsa-miR-944
- hsa-miR-96-3p
- hsa-miR-98-5p
